positive regulation of secretion
Macaca mulatta, Gene Ontology annotations

Any process that activates or increases the frequency, rate or extent of the controlled release of a substance from a cell or a tissue.

Identifier: GO:0051047
Synonyms: up regulation of secretion; up-regulation of secretion; upregulation of secretion
Parent terms: is a regulation of secretion; is a positive regulation of transport
Regulates: positively regulates secretion
Child terms with annotated genes: positive regulation of peptide secretion (49); positive regulation of icosanoid secretion (5); positive regulation of mucus secretion (2); positive regulation of pancreatic juice secretion (1); positive regulation of bile acid secretion (1); positive regulation of lactation (1); positive regulation of secretion by cell (154)
Aspect: biological process
Evidence codes: IEA electronic annotation

Genes annotated directly (2):
- ACSL3 (acyl-CoA synthetase long chain family member 3): involved in, IEA
- LACRT (lacritin): involved in, IEA

Further genes annotated to more specific terms (160):
NKX3-1, GOLPH3L, GALR1, FGA, PPP3CB, ANKRD1, ADCY8, SPHK2, SLC2A2, TRPM5, AP1G1, C2CD2L, SOX11, CHMP2A, HGS, NEUROD1, CD177, CRHR1, INS, CACNA1I, SNX4, TLR4, STX1A, ALOX12B, ANG,
CARTPT, UNC13D, INHBB, BGLAP, VPS4A, TFR2, NR1H4, GLUD1, CRH, TGFB2, RFX6, GHRL, SNCA, CD33, FGR, WLS, SYT1, KISS1R, STAM, GOLPH3, CADPS2, NNAT, DNM1L, CD2AP, RPH3AL,
RAB3A, PLA2G3, CADPS, CACNA1G, ABCB11, VAMP7, EDN1, SNF8, CLASP2, CACNA2D1, NMB, A0A5F7ZAL9, SDCBP, MLXIPL, F2RL1, NLGN1, TSPAN6, LRRC8A, RAB7A, IL1A, TNFSF11, FRMD4A, TMED10, TCF7L2, SDC4,
ALDOA, SCT, CAPN10, TNFRSF11A, SOX4, PTPN23, RAB15, KISS1, IER3IP1, POFUT4, OR51E2, RBP4, DOC2A, LOC717517, RPH3A, P2RY2, BLK, ATP13A2, ARF6, TSG101, ISL1, CYP19A1, RAB3D, MYH10, C1QTNF1,
RAC1, RAB2B, HFE, LOC114676216, VPS4B, GPER1, RAB9A, FGG, HYAL3, CACNA1H, RUFY4, BMP2, UCN, GNAQ, PPIA, APBB3, TREM2, C1QTNF3, ITGB2, RAPGEF4, ITGAM, EDN3, MCU, drb1, TGFB3,
NLGN2, SNTB2, ADAM9, TM7SF3, TLR2, PRL, SPP1, GCK, IGF1, KLRC2, STX1B, RAB27B, EXPH5, MAMU-F, AVPR1B, GPR158, PLA2R1, IRS2, FFAR4, DOC2B, AACS, VAMP8, PDCD6IP, GCG, ABCG1,
FFAR1, FGB, PDX1, MYO18A, PLA2G6, TGFB1, TMEM181, CLASP1, LOC694289, DOC2G
